tRNA pseudouridine synthase activity
Schizosaccharomyces pombe, Gene Ontology annotations

Catalysis of the reaction: tRNA uridine = tRNA pseudouridine. Conversion of uridine in a tRNA molecule to pseudouridine by rotation of the C1'-N-1 glycosidic bond of uridine in RNA to a C1'-C5.

Identifier: GO:0106029
Synonyms: transfer ribonucleate pseudouridine synthetase activity; transfer RNA pseudouridine synthetase activity; tRNA-pseudouridine synthase activity; tRNA-uridine isomerase activity; tRNA-uridine uracilmutase activity
Parent terms: is a pseudouridine synthase activity; is a catalytic activity, acting on a tRNA
Child terms with annotated genes: tRNA pseudouridine(38-40) synthase activity (1); tRNA pseudouridine(55) synthase activity (1); tRNA pseudouridine(13) synthase activity (1); tRNA pseudouridine(32) synthase activity (1); mitochondrial tRNA pseudouridine(27/28) synthase activity (1); tRNA pseudouridine(38/39) synthase activity (1)
Aspect: molecular function
Evidence codes: EXP inferred from experiment; IBA biological aspect of ancestor; IEA electronic annotation

Genes annotated directly (4):
- deg1 (tRNA-pseudouridine synthase): enables, IBA; IEA
- pus1 (tRNA/U2 snRNA pseudouridine synthase Lsp1): enables, EXP PMID:11095668; EXP PMID:40829803; IBA; IEA
- pus2 (tRNA pseudouridine synthase Pus2): enables, EXP PMID:40829803; IBA; IEA
- pus3 (tRNA pseudouridine synthase): enables, EXP PMID:40829803; IBA; IEA

Further genes annotated to more specific terms (3):
- pus4 (tRNA pseudouridine synthase)
- pus7 (pseudouridine synthase)
- pus9 (tRNA pseudouridylate synthase)
